# LINC00254

Organism: Homo sapiens
Source: Enrichr library lncHUB lncRNA Co-Expression
Set type: genes whose expression correlates most with the named gene across public RNA-seq samples
Resource: https://amp.pharm.mssm.edu/lnchub/

Genes (100):
OR10K2, KRTCAP2, OR5B17, RAD9A, OR9Q1, OR5A1, C20orf173, DAOA, GOLGA6C, GARIN3, CMTM2, NDUFS6, CCDC73, EXD1, OR8H2, SCP2D1, P3R3URF, OR6C75, ADAM30, BPIFA3, CBLL2, TPD52L3, TEX54, TAAR5, TSLIG1,
LYPD4, GLT6D1, DKKL1, ZIM3, OR8H1, ACTL7B, RPL39, SLC35G3, IRGC, SREK1IP1, IGFBP6, SLC35G5, RP9, MGAT4D, OR5D13, OR6C65, DEFB121, CIMIP4, SEPTIN12, GK2, CYLC2, SLC19A4P, TEX51, C10orf62, SUN5,
TNP2, KIF2B, TEX44, CATSPER4, HMGB4, BOD1L2, ZNRF4, NFILZ, TMEM225, RPL35, POM121L12, OR10K1, HS3ST6, TAS2R7, CCT8L2, CCDC175, SLC35G4, CST8, ACTL9, PPP3R2, OR7A17, PRR30, OR2B3, TMPRSS12, TERB1,
ISG15, GSTT4, OR6S1, ZNF593, METTL26, PHYKPL, PROP1, FAM221B, RBMX2, ELOB, OR5AP2, OR4K2, IQCF3, SSMEM1, CAPN12, OR6Q1, SPATA3, OR5W2, SLC36A3, PRM1, C16orf78, ACTRT2, NDUFA3, ACTL7A, BCL7C
